deoxynucleoside kinase activity
Sus scrofa, Gene Ontology annotations

Catalysis of the reaction: ATP + 2'-deoxynucleoside = ADP + 2'-deoxynucleoside 5'-phosphate.

Identifier: GO:0019136
Parent terms: is a nucleobase-containing compound kinase activity
Child terms with annotated genes: deoxyadenosine kinase activity (4); deoxycytidine kinase activity (2); deoxyguanosine kinase activity (2); thymidine kinase activity (2)
Aspect: molecular function
Evidence codes: IEA electronic annotation

Genes annotated directly (3):
- DGUOK (deoxyguanosine kinase): enables, IEA
- SLC4A4 (solute carrier family 4 member 4): enables, IEA
- TK2 (thymidine kinase 2): enables, IEA

Further genes annotated to more specific terms (2):
- TK1 (thymidine kinase 1)
- ADK (adenosine kinase)
